Organism: Mus musculus
Source: miEAA, GO Annotations indirect mature

microRNAs (25):
- mmu-miR-677-5p
- mmu-miR-15b-5p
- mmu-miR-322-5p
- mmu-miR-148b-3p
- mmu-miR-152-3p
- mmu-miR-362-3p
- mmu-miR-1960
- mmu-miR-7b-5p
- mmu-miR-1894-5p
- mmu-miR-16-5p
- mmu-miR-214-3p
- mmu-miR-329-3p
- mmu-miR-883a-5p
- mmu-miR-1907
- mmu-miR-15a-5p
- mmu-miR-758-3p
- mmu-miR-195a-5p
- mmu-miR-26a-5p
- mmu-miR-148a-3p
- mmu-miR-1906
- mmu-miR-362-5p
- mmu-miR-497a-5p
- mmu-miR-1190
- mmu-miR-1968-5p
- mmu-miR-761

microRNA set: integrin alphav-beta3 complex (GO:0034683)
